Gene set: binds
Species: Homo sapiens
Database: Harmonizome dataset GeneRIF Biological Term Annotations
Set type: biological term
Association: gene-biological term associations from literature-supported statements describing functions of genes
Measurement: association by literature curation

Genes (1905):
TSN MAPK4 RBBP8 PGAM5 CXCR3 TMEM18 SRC IKBKG ZFP42 ACKR1 CDC7 STARD3 NRXN1 HMGN5 PPM1A KDM1A CD4 ABCA1 MUS81 RCN1 TNFSF13 DSTN DBF4B SLC37A4 BCL2L13
AFP BIRC5 LPA NCR3LG1 BAIAP2L1 PLAUR PEX5 ULBP3 DHX9 COL1A1 ING1 ABCC9 KAT2B USF2 MYOT CAMKK2 IFNG CDK4 TJP1 RCOR1 WRN APOBEC3G PLK3 CDH5 USP37
ZFAND2B SOS1 ATF2 PKMYT1 MITF MYCN SEMA7A AKAP5 TLN2 SQSTM1 SKP2 STAT5B EGR1 AKR1C2 TP53 TGFBR1 TYROBP RABGEF1 MAN2C1 CLEC5A CASP9 PITPNC1 HSF4 POLL MPG
SERPINB4 SMURF2 ACAN GAPDH MTNR1A NOX5 CUL4A SPTAN1 DDX20 BRCA2 CDKN2A POU5F1 A2M VCL SRA1 AHRR TP63 PGK1 OR2AG1 FZD1 DLX6 SPI1 AKAP12 ZNF346 SOX2
VIPR1 C8G ITGA3 VWF LRRK2 HDAC4 NMNAT2 ZBTB7A EXTL3 TNFRSF1B KTN1 ATRX NF2 DDX3X VIM MCMBP SIRPA XRCC6 RIGI WEE1 BST2 CEP290 LIN54 ANXA5 NFU1
BTLA PPP1R12A CFD ILK ATP7A CRABP2 TP53BP1 VPS36 GOLGB1 VDAC1 STUB1 RAET1G SUMO1 MAP1S FOLH1 PSMA3 TRA PIK3IP1 RB1 PRDX5 CDC25A GLRA1 CSNK2B LILRA4 HEXIM1
TRIM33 IL36RN TNFSF11 STXBP2 ERCC1 SCYL2 PCBP2 BDKRB2 DENND5A ABCB4 FGFR1 STAG1 NR2C2 ERLEC1 RXRA SERTAD1 SNAI1 RHOBTB3 IFN1@ FCRL4 ARRB2 DEFA1 CRYGS XIST APP
CSF1 HSPBP1 ARFIP2 IL2RB IL23R MYO1E APOA1 GLI2 ASPN EDNRA ASB9 PLA2G5 SPHKAP SLC4A4 SCP2 NGFR RHOD APOA5 RRAS IL2 BMP1 CIAO3 AHR PDPK1 CYTH2
ZBTB4 CSNK2A1 PFN1 SH2D2A TCF7 PPP3R1 NEDD9 TMC6 LEP OSBPL1A IL36R CREBZF PDIA3 DCD GP2 LGALS1 ELK1 DMBT1 ORMDL3 CCL2 CCND3 SS18 RAP1A CCR7 HBFQTL2
ZNF395 SMARCA4 BCL11A ADAM12 TTI1 TESC WT1 RSPH3 RPTOR MARCO SFTPA1 LMO2 PAX6 PSEN2 CRTC1 MIR34B ESF1 SET HLA-A PECAM1 MIR181A2 EIF3B WDR33 MIR18A KEAP1
UNC13A COL1A2 TRPC4AP TRAPPC1 IFI44 DLG1 AMFR MAPK10 ACE2 SHH IL27RA PHF7 CHMP4C YWHAG POLB LUM RBM5 IKBKB MDM2 AHSP MZF1 NBN ITGA2 CCNB1 IL32
TLL1 LHX4 RAD18 IRAG1 NCBP2 AIRE VEGFC NR4A1 EDARADD CDKN1B C4BPA BRD2 PTH1R CALR NELFE DGCR8 LEF1 IGFBP3 COL3A1 SCPEP1 POU2F3 IGF2BP3 HJV CRYAB TNPO3
MAPKAPK2 UPF3B RGCC THBD GRN CDH1 AXIN1 EHMT1 PLEKHM3 DYNC1I1 PAGR1 TUBB2A CFH EPOR EGF MIR511 GFI1 SLC5A7 LILRB1 RBBP7 SERGEF MECP2 KHDRBS1 IFNB1 CREB3L3
ITGA4 GNB1 HDC MIR221 HIKESHI LHCGR ITM2B CEBPA OSCAR CXCL12 MYB CLEC14A CD226 ACTB AMER2 EGR2 ZG16B PA2G4 CD47 BMPR1B NUCLEOLIN PSEN1 DNASE1L1 ATRIP PPIA
SDF4 TRIM28 BRCA1 SF3B4 MIR122 CCR1 APEX1 MAF SMAD7 MIR181A1 CSNK2A2 NCSTN ABCB1 EIF6 HOXB5 MID1IP1 MATR3 CSRP3 SMAD3 TFF2 VSNL1 CHMP4B UHRF2 DEFA5 EIF3I
DAPK1 GRB2 RPL6 NFKB1 ANXA8 PYCARD PARN PTX3 PEBP1 NR1H3 ACD PPP1R2B RAB38 PLSCR4 SCN5A PLSCR1 HDLBP C1QB GOLGA3 ARF6 LDLR STIP1 PPFIA1 CASP8 NEK9
HDAC6 LGALS3 MLPH FGF7 FANCD2 YAP1 SIRT3 TNFRSF14 TRIM7 TFPI2 BHLHA15 SIGLEC7 CLIC5 MAPT WASF2 MTA1 MAFA CASP1 C1D ATP1A3 ARL3 FANCG MBD4 UMOD MBNL1
RAET1E GPIHBP1 AKT1 HJURP NGF BCAN PIK3R1 ERCC6 OGT NCR3 KHSRP PTBP3 ERP27 ANKS1B SYTL3 TOP2A PRKAR1A GADD45A CAND1 MCM7 CASP6 PICALM SPTLC1 RPA2 AREG
IL1R1 MAP2K1 CNKSR1 KCNN4 KCNQ1 PDGFC HTR1A NCOR2 DIABLO AATF PDCD6 ATXN3 STAT5A MSH5 PIN1 SORBS1 CDC37 DELEC1 SERPING1 DDX1 SLBP COL18A1 PADI2 PTPN11 GSK3B
CA4 F5 SIX3 FADD PF4 OBSCN SYNPO2 WLS DOK6 CTBP1 SCARF2 FASLG NR5A1 RHOA CHMP4A PTHLH HDAC3 BAD LY96 AGER IL6 SYT2 ZEB2 ZP1 NTN1
CRISP3 CACNA1B FMOD IL4 SERPINB3 C5AR1 COL4A3 ADAP1 PHYH GRB7 MIR31 GORASP1 YWHAZ NLRP7 KIRREL1 IRF1 CNP NR1H2 FAS RASA1 ARHGEF11 REG3A WDFY2 LPIN1 GCSAM
COL17A1 EIF5A2 NRG1 EFEMP1 PTH MALAT1 TDG RXFP2 KIF11 PAX8 C4BPB PPARGC1A XBP1 CTCFL LRPAP1 HRK TGS1 S100A4 FUBP1 XPOT AMH BBC3 NR5A2 KLF15 TNFRSF10A
CCL1 FCRL6 SAP30 TRADD FLT3 B2M HBP1 FYN PTGDS ERN1 CCN2 CNTF CIDEA YBX1 EIF4EBP1 ADAM23 PGRMC1 NHERF1 ERRFI1 NTSR1 HSF2 MNX1 VSIG4 HAX1 CREB3
PTGER2 BRD4 NCKIPSD NTRK3 MRPS18B CX3CR1 MIR506 CFL1 SMARCB1 PRKCZ NCOA1 AQP4 F11 SNCB F8 KLRK1 MMP2 PAK2 TPM1 NFATC1 GKN2 SLX4 ITGAV ARHGEF2 SELPLG
CTSB RAD9A UBE2B MMRN2 LMNB1 TAB1 CALU HTRA1 LACRT CIAPIN1 RECQL5 SLC4A2 CLEC3A TPR MDM4 CTCF PRDX6 TAL1 ANP32CP RETN DYNLL1 MAP2 CNOT1 DNMT1 CCN1
RIMS1 NFATC2 FCGRT FOXO3 ACVRL1 PARD3 IGFBP6 MED1 PLEK NFKBIZ EPB41L2 AKAP7 CCNA1 RAD23A RIMS2 ATF3 RAD23B IQGAP1 LILRB2 BAK1 ANGPT2 TBC1D14 PRNP MUC7 CDKN2B
KCNK3 SLC9A3 CACNA1C C5 EFNB2 PTP4A3 TRPV1 PAWR HSP90AB1 PTPN6 CFLAR SCML2 FMR1 RBX1 VDR SSB PKM COL14A1 ALB SFTPD CASP2 IGF2BP1 KLHL15 HLA-B PTK2
DMPK GSTP1 CXADR USP7 CD44 CAMSAP3 RBMY1A1 TEAD1 CD40 CCNA2 ITGAL GKN1 IL6R MMP14 MAP3K7 STX2 SFN FABP6 CD55 FHIT PRDM1 IGF2 NOS2 TFAP2B PUS1
KCNE1 NUDT21 PTGES3 BTRC JAK2 SGTA MSH6 TNFSF12 APH1A TFAP2A CD247 CTDP1 CCNG1 PSMC3IP MPDZ APLP1 NR2C1 IRS1 GOLGA4 ABCC10 BMP4 HSPA9 BCL2 MSH4 S100A6
NUPR1 CNTN1 DKK1 CDC20 NBR1 RPS19 CENPA SMAD2 NOL3 ABCG2 CSPG4 TMED10 P2RX2 GATA3 SLC26A3 CACNA1E RNPS1 API5 IL1B MIR124-3 ZNRF3 MYC PTK2B POLM GTF3C1
GLMN STK11 CCDC120 TSC22D1 BMI1 VLDLR KLF4 ATP1A1 TLR7 PKD1 PRKCI PAX2 CD40LG HIPK2 TLR2 SMARCA5 DUOX1 PUF60 SIGMAR1 ELANE H19 PNKP TFRC SRSF1 TAB2
SOCS3 AURKA XRCC6P2 FHOD1 TTR UPF1 GATA1 FCGR2A RICTOR SNCAIP CREB1 CRISP2 XRCC5 GHET1 IGF2R MMP13 UNG MMP9 IGF1R CRY2 CPSF3 ARID1B KIF23 MFAP4 COP1
RAB8A PPL ASH2L RUNX3 IFIT2 KAT2A OGG1 CDC45 DUOX2 CAST PVR HDAC9 TRIM25 MAPK3 ADH5 IFNAR1 ARF1 TGFB3 DYRK1A DLX5 GSTT2 C1GALT1C1 FCN1 MOB2 CD3G
SYTL1 DAP3 CTTN STOM CAMSAP2 KIR3DL1 MPP1 PAK3 ARID4A CCHCR1 STIM1 TIAM1 MMP3 EDEM1 GRM8 NEB RPL22 TIMP3 CFL2 ETS1 ARL1 BTN1A1 KDR LILRA3 WNK1
EGFR LDLRAP1 NCBP1 RASSF1 OPTC IFI16 BCL2L11 ZBTB33 COLEC12 AGTR2 CD74 NOLC1 RAD52 STAB2 UPF3A HOXA@ NRF1 CDH23 LRRC32 NEK6 MYLK2 LRP1B S100A9 FGF2 UBE2V2
CNOT3 HSPD1 FOXK1 COPS2 ELF5 ITGB1 HTT MSH2 BPTF GREM1 WDR5 PRKCD MIR335 PTTG1 OTX2 POU2F1 UBTF ADORA1 SNAP25 MYD88 EIF4G1 MEN1 SLC4A1 RNF168 PTEN
CCL13 ETV6 SV2B CTNNB1 APOD DFFA CD81 ERBB3 REL RASSF5 PRKRA HSPA8 DCAF1 COL5A1 KLF5 CCR2 RAB9A MMS19 PCSK6 OXA1L YY1 SETD7 RELA RAB3D NR1I2
CPT2 TRIM32 TICAM1 HDAC1 MATK SPN ALK CTSK ITGA7 CBS COL12A1 DAB2 VTN EGR3 DBNDD1 CXCR4 ABCD3 TBP EIF3E CD3E FKBP4 KDM2B USF1 JUN MIR214
EZH2 TCP1 PALB2 CCR5 SH2D1A SORT1 GSTM2 MTSS1 RACK1 FSHR CHEK2 MOV10 HMGB1 DCLRE1B HSPA5 RFX5 SCARB1 REN PSMD4 SUZ12 PROCR IL10RA IL16 LAT GLI1
TNFRSF12A SFPQ TGFB1 ARRDC3 ANG RASGRP1 SRPK1 SAT2 SH2B1 UPF2 CBX5 CUL1 ADAM15 F13A1 CENPC TIMD4 VWA5A BMPR2 PIR CERT1 RAB26 CRP C4B ALOX5 ZNF350
LPL STAU1 INPP5B LYVE1 S100A8 SERBP1 NAA10 RAB7A CNOT6 IAPP PINX1 MUC6 NANOG SUPT5H TARDBP DLL1 ACKR3 ATM ELOB PURA KLF2 RAB27A HCFC1 PRKAB1 NPTX1
BCL6 COL6A1 NAP1L1 DCN NUP214 TGM2 PCSK9 ABCC1 CBL ADM CCND1 PPP1R13L TGFB2 HASPIN TLR1 VEGFA UBD NELL1 SGSM2 MDK PML CALB1 HAO1 FBXO4 CXCL8
PHB2 LST1 GMEB1 BMP2 FOXO1 ARK2N RBP1 NDP MCM5 DLG3 SLN ARRB1 F12 HAMP MCM10 SALL4 PCK1 ELAVL1 ATF6 CDC34 CDK5 ESRRG HDAC2 CPN1 RPL26
MCPH1 XPO1 DICER1 ZFYVE9 PTBP2 POM121 DGKA TP53BP2 DOCK1 ARFGEF1 SCRIB TMPRSS6 NEWENTRY ILF3 AKAP11 EZR IGFBP7 MYO6 HIF1A IGFBP2 ABCC2 DUSP16 ISG15 PTPN23 SFTPB
WHAMM EIF4E SF3B1 SOD2 PRPF19 LTB4R TERF1 NREP PABPC1 SNX9 KSR1 RAG2 HBG1 EVA1C LMNA CXCR2 ADA CYP3A4 CYP19A1 IL17RD IL10 KLF6 PSMA7 SPRY2 ATR
COMMD1 RAD17 APC ESR1 RAC1 RAD21 ICAM1 TTN UBE2C GP1BA CAV1 CREBBP MMRN1 UBASH3A SERPINE1 ROR1 BCL2L1 TERT SELL ZBTB16 MAPK14 RAD54L FOXA1 RASD2 ZFP36
SAT1 C9 THOC5 JAG1 TPT1 DACH1 HTN3 FBXW7 SYNE2 STX3 KNG1 CEBPE ITPR1 EFNB3 CAMK2A SLC5A5 TOP2B SDCBP CGB3 SYTL5 RAD51 CCNB2 SYK HRG ZNF224
CIDEC PTPA PLK1 TNFRSF1A PCBP1 ERBIN WAS BAG2 BMP10 HOXA9 CPB2 STK3 CLTCL1 DNASE1 DDB1 C7 PAEP ANXA2 IL33 U2AF2 EWSR1 MYO9B MBD1 SLC34A1 NEIL1
SCARF1 CFP KAT6B ERCC4 MCL1 TNF KIF5B ITGAM H2AC12 CIITA CSK LIMS1 HSPA4 HOXB1 F3 CALCA IL27 CHD9 SDC4 VCP ERBB2 GRB10 CST3 CDKN1C CD209
IGF1 CSTA CSF1R MYOD1 NPY ENG YES1 PARP1 CDC42 TWIST1 RELN CAVIN3 MEF2B STAT1 PAK1 RHEB ITGA9 WIPI2 NCF1C NPHS1 TOP1 AGO2 CAT GMCL1 ITGB4
SP3 CKAP4 GDF2 UCP2 MIR124-1 APAF1 RAB5A DPP9 PSTPIP1 NTHL1 HK1 CHCHD3 PIP5K1C ADORA2B AMBRA1 FCN3 TRD KIR2DS2 SERPINB2 CRMP1 TERF2 FABP3 LTA SDC1 MEOX2
DCC GSTA1 OXTR MBD2 TFDP1 AIF1 WIPF1 DLC1 EPCAM P4HB FILIP1 PDCD10 SEPTIN1 CADM1 NMNAT1 HSPG2 SELP CDKN2B-AS1 STAR FOSB PSG5 CFHR1 CXCR1 ELF3 RARB
TOMM70 CD1D VHL NOS3 MIR141 CLSPN F10 ADCYAP1R1 C5AR2 XPO5 RPL29 ULBP2 HESX1 RXFP1 CEACAM1 TERF2IP FZD8 BIRC6 ANTXR1 HSPA1A MED12 NEDD4L PCNA NME2 TRPC6
MIR223 LMBR1L PRKDC OSBP2 PIK3CA PTPN13 HTATIP2 PLAU IL1A SFTPC BNIP3L SF1 NFS1 HSPB8 CDKN1A ACIN1 MAGEA4 PDCD5 AURKB POMGNT1 TIFA ARHGDIB FGF20 DCTPP1 MAPK12
MUC5AC CNOT7 NFX1 MAPK7 PGLYRP1 SYTL2 PMS2 TP73 MYH13 RANBP2 CASP10 NOD2 PTPRZ1 AMOTL1 FYTTD1 SERPINA1 DAB1 MMP12 CSF2 NPC1 EIF2AK3 EPAS1 UNC5C GCC2 OCRL
KIR3DL2 TBK1 PCOLCE SELE TPH1 CBX4 TGM3 VSX2 KLRB1 F9 HLA-DRB1 H2AX ACACB CRTC2 KLF10 COPA NFYB RSPO1 STX1A TLR4 KCNMA1 LAMTOR1 GTF2E2 TBXA2R KPNB1
ACACA EPHB4 PPP1R14A HPR CCR3 SEM1 CCNT1 HVCN1 GRK2 LZTFL1 PRKN H2BC21 NPM1 PPP2R5A CNOT8 MARK2 BMPR1A TGFBR2 SLC9A1 PMF1 ARTN PLD1 POLRMT ESRP1 EIF5A
TCF15 PSME3 NECTIN4 TLR9 TPI1 PLA2G4A RELB CLU GPR55 NEK2 GPER1 GSN FN1 ARHGDIA UGT1A10 IFNL1 SHBG UBE2N USP17L9P SMN1 CALCRL SHOX RNF8 NFYC PDLIM2
SAG THOC7 DAO TRIM21 CPSF6 HBB C1QC RASSF6 HSP90AA1 ITGA6 NFYA SIN3A GEMIN2 RELL2 TXNDC17 TSG101 TSC2 LANCL2 FUS PSMC3 BRAF HNF4A STRA13 ADAR WRNIP1
PPP3CA ICAM4 IL38 AGTRAP DLL4 HMGN2 ATP2B4 ADAM17 SOCS1 PROS1 ACVR1B EED RUNX2 BAG3 ESR2 SIRT1 HGS ANXA1 IRF3 EIF2AK2 GP6 ATP5F1A MYO5B GPC5 BNIP3
ISCU SNAI2 MAPK1 CHMP3 PTGS2 PTPRC CFB PI16 ECT2 DMC1 YWHAQ CIB1 CD99 TLE5 MIR125B1 KDM2A FANCL TNFSF10 PPIE TIMP1 PLCG1 SHC4 MBL2 MECOM DAXX
TSC1 CUL5 CSNK1E NBEA GABPA ITGB3 RAPH1 MUC16 SP1 PRKD1 CD59 CFTR DNMT3A ATCAY FTH1 SNW1 FBXO5 ITGA2B BECN1 TLR3 TADA3 LRP1 TLN1 ANAPC5 HNRNPC
SYTL4 SLC28A3 MYH9 H4C16 RBM14 GABBR1 GNA13 XYLB NPC2 THBS1 ATF4 CTSV STAT3 TOMM20 GRIN1 USP10 DCAF7 TTK GPRASP1 GTF2I LUZP4 CELF1 RUNX1 BAIAP2 EEF1A1
YEATS4 DGKZ PPARA CBX7 LIPC THRB UNC5B IPO5 KRT35 AICDA FGA TCF7L2 TAF7 IRF4 IL15RA TRAK2 BLM RPS6KA3 DOCK2 SART1 HNRNPA1 ANPEP LGI4 NFKB2 GFI1B
KLF1 CCM2 CSTF2 FOLR1 ATP7B DPY30 NUP98 ADAMTS13 APBB1 MUC1 PLEKHA1 ITSN2 KRT4 ZBP1 NAT1 IFIT5 HAVCR1 CR2 SMAD1 GJA1 MLH1 DDX56 NUP153 IL15 DFFB
SUGT1 ULBP1 CRTAM TERC ERCC5 DDB2 NUCB2 HOTAIR NRP1 SUMO3 NDC80 NKX2-1 PEX3 PIAS1 NQO2 F7 DROSHA CAMP PEX19 DEFB103B ALOX15 MIR204 SDC2 SAMD9 CENPS
APOE ITGB2 PLEKHA7 PDZK1 ABO RUMY1 SIVA1 KPNA2 EIF3K MED14 PSMD10 HNRNPK CX3CL1 CACNA1D RCHY1 VTA1 RPS7 HDAC5 PTPN3 MIF AGO1 C3 F2 XIAP REST
GATA2 MEFV CD3D ARIH2 GCG SRY WARS1 CC2D1B ARR3 RARG FCRL5 RNU12-2P MSMB BCOR CD14 S100A10 FLNA ELOC UBC LRRK1 PRKG1 TARBP2 HSF1 MAGEA3 TNNI3
VBP1 FBXO10 CCL5 APOB AGAP2 VPS4A NLGN1 EPB41 HIF1AN MIR124-2 FNBP1L ITGB7 YWHAB SH3KBP1 RNF216 EIF3D RELL1 MAP3K5 TNK2 JAK1 HSCB POT1 MAD2L1BP CBX3 ANKRD27
SLC30A1 DMD PCLAF C8A C1QA CDK1 TELO2 UBR5 CASP8AP2 MANF CRH EIF4E2 IFIH1 AMER1 COMP SULT1A1 TM4SF5 MMP8 MAF1 NEDD4 NMNAT3 OIP5 ACP5 HGF SNX17
BMF BAX NONO WWTR1 PLAT NR3C1 HNRNPA2B1 SMAD4 TUT1 FANCM PIAS3 ABCB11 RBPJ MTOR SMARCAL1 BSG PLG ADGRG1 SNCA IL37 IFTAP PDCD6IP HP1BP3 PLN RAB11A
NOTCH1 CTBP2 E2F1 CDK2 NFE2L2 SOST GEMIN5 LCK MAPK8 PLXNB1 TSNAX LYAR C1QBP RTN1 CDX2 CUX1 STAT2 RAG1 FRY APCS FGG EXPH5 STK17B RILP TNFRSF10B
SPARC GOLPH3 CEL CLASP1 PKD2 TCOF1 FGF1 RARA NHLRC1 CCR4 NEDD8 MSH3 RARS1 ELMO1 HMGB2 RAF1 PCM1 CDCA8 MPO LEMD3 GFAP EMD ERCC6L ORC1 VCAN
CD24 HNRNPUL1 CEACAM6 SIGLEC8 MYO5A SH3BP5 MED17 CAMSAP1 DCX CEBPB POMC HNRNPD PSIP1 XDH CREG1 TCEA3 ZBTB38 DTNBP1 TINF2 GEN1 GNAI1 RCC2 AR TFF1 GIPC1
RET SV2A TFPI WDFY3 IL6ST SORL1 ITGA1 BGN INSR PICK1 NUP85 PROP1 AGTR1 PLIN1 CASK WWOX CLEC2D FSTL3 PROX1 NECTIN2 PIGR DOK1 EP300 GBA1 BID
MAVS FOXC1 RAB43 RPL10 DCTN1 TRAP1 LCN2 IWS1 TAF1 CILP TPO MAP1B P2RX5 FOXP2 NXF1 CALM1 CNOT4 SPP1 EIF3C IDE MPL ZNF300 FGB SCARB2 MIR433
FIBCD1 NME1 NHERF2 STAG2 ZEB1
